# Pancreatic Intraepithelial Neoplasia

Organism: Mus musculus
Source: Rat Genome Database disease ontology annotations
Evidence codes: IEP expression pattern; IMP mutant phenotype; ISO sequence orthology

A histologically well-defined precursor to invasive ductal adenocarcinoma of the pancreas.

Genes annotated directly (7):
- Agr2 (anterior gradient 2): ISO PMID:19714807
- Bmi1 (Bmi1 proto-oncogene, polycomb ring finger): IEP PMID:19585519; ISO PMID:19585519
- Cbx7 (chromobox 7): disease progression, ISO PMID:20185297
- Ccnd1 (cyclin D1): ISO PMID:12882690 | disease progression, ISO PMID:11751405
- Dnmt1 (DNA methyltransferase 1): ISO PMID:19424621
- Hdac1 (histone deacetylase 1): ISO PMID:19424621
- Ikbkb (inhibitor of kappaB kinase beta): disease progression, IMP PMID:22056382 | severity, IMP PMID:22406536

Identifier: DOID:9004078
Synonyms: PanIN
Parent terms: is a pancreatic cancer
